microRNA set: NONHSAG021888
Species: Homo sapiens
Database: miEAA, NPInter precursor

microRNAs (1):
- hsa-mir-6766
